Transcription factor: RFX1 (regulatory factor X1)
Species: Homo sapiens
Database: ChEA3, Enrichr query co-occurrence library
Content: the 300 genes that most often appear with the factor in gene lists submitted for enrichment analysis

Co-occurring genes (298):
NCOR2, NCOA3, EGR1, HOOK2, BHLHE40, RARA, CIC, PLEC, HHAT, PXDN, JUNB, JUN, PKN1, ZBTB7A, KMT2B, FOS, JUND, NR5A1, MRTFA, TCF7L1, NFIC, PRKCSH, FASN, TNRC18, CACNA1A,
NFIX, DOT1L, ARID1A, TRAF3, KDM4B, RNASE12, FOSL2, ATXN2L, CDKN1A, DDIT4, LMNA, PDPK1, PRR12, SBNO2, AHDC1, ETF1, AGRN, KHSRP, ITM2C, CEBPB, IRS2, FOXO3, BCL6, KDM6B, SRCAP,
TTYH3, PLPPR3, EFNA2, MYH9, PGAP3, NOTCH1, MEF2D, CREBBP, PTP4A3, BCL9L, HMGA1, TRIM28, MYO9B, POLR2A, STAT3, RELA, SP1, ACTB, KLF4, MIDN, RREB1, MYC, SREBF1, MLF2, LENG8,
REXO1, SETD1A, CTDSP2, SMAD3, PIAS4, BRD4, RXRA, PIP5K1C, SMARCA4, MKNK2, FBRSL1, KLF13, INTS1, BCL3, TRIM8, LRIG1, BICRA, KLF6, ZMYND8, GNPDA1, TINAGL1, MELTF, SP2, DUSP12, MNT,
NFKB2, SRRM2, JUP, PRRC2A, ZC3H4, LTBP4, RFX2, HOOK1, IRF1, ZMIZ1, AURKB, SCAF1, KLF2, GSE1, FSCN1, ANKRD11, DLGAP4, PLXNB2, MAZ, DNM2, NR4A1, MBD6, BRD2, ID3, VEGFA,
DDR2, RAVER1, MLLT1, PDLIM7, ULK1, WIZ, POLR1G, RHOB, MAP1S, DNPEP, FBRS, CELSR1, FOXK1, RUNX1, FANCA, HDAC5, PKD1, CAPN15, ATN1, ZC3H3, TCF7L2, LFNG, ZBTB7B, BCL2L1, CEBPA,
CRTC1, NFATC1, SPEN, SRF, MXD4, FEM1C, ELL, CROCC, PTBP1, ARID5B, SREBF2, UBALD1, GDF15, WDR81, PNPLA6, MED16, ACTN1, CHD6, MARK2, AHNAK, INF2, ZFP36, NR2F2, ZFPM1, STK11,
MAPK8IP3, COLEC11, AP2A1, AGAP3, GNB2, PAK4, ZFHX3, CNOT3, ACTN4, PML, HCFC1, BAIAP2, ZYX, SLC9A1, YY1, NAV2, ARHGEF1, RERE, HSPB1, BCAR1, MTA1, EPN1, CSNK1G2, GC, DPYSL2,
ZMIZ2, TNK2, NUMA1, PPARD, CBX4, ETS1, STAT1, ILF3, ZFP36L1, SMIM29, AKAP8L, POLRMT, TRRAP, UPF1, GIT1, ARHGDIA, PIM3, SRC, EP400, ARID3A, FOXP4, NFIA, SMARCA2, CUX1, TSC22D4,
FOXP1, SCRIB, KMT2A, DGKZ, KMT5C, PTPN23, DUSP6, ID2, PIGU, MAST3, DCAF15, MRPS12, PNPLA2, DNMT1, TGIF1, BTG2, MAFK, CHD4, ABCA7, C1D, CMIP, FLNB, VPS37B, HIC1, GATAD2A,
NFAT5, NBEAL2, RNF44, EP300, RAB43, PCNX3, CHERP, SLC7A5, ATG2A, IGF1R, IER2, SF3A2, CAMTA2, MAP3K11, NR3C1, IQSEC1, SOCS3, DDOST, MED9, PIK3R2, PPP6R1, UBR4, NR1H2, NFIL3, SMAD7,
FURIN, EEF2, CITED2, MED15, HDAC4, GIGYF1, HNRNPU, FOSB, BCR, FZR1, SIPA1L3, SOX4, ABCB1, FBF1, LRCH4, CARM1, CABIN1, TOB1, MRPS7, LDB2, KLF16, DBN1, NAPSA
